# ATF2 (activating transcription factor 2)

Organism: Homo sapiens
Source: ChEA3 tissue library, retina
Content: genes co-expressed with the factor in samples of this tissue

Co-expressed genes (300):
PUM1, STAU2, EPC2, ZNF510, PLEKHA8, PAN3, ZDHHC17, ZNF354C, RLF, ACVR2A, REV1, RSBN1, BRAF, USP42, FZD3, MLLT10, FAM184A, TOP2B, ZNF608, INTS8, TRIM33, KMT5B, ZNF197, MATR3, MAPK8,
FAM135A, CREB1, KIAA1958, LCA5, RP3-403A15.5, AKT3, ZBTB10, RBAK, RBBP4, RFX3, ZNF33B, TTC21B, ZNF644, STOX2, RNF38, CCNT2, STRBP, CRBN, CH17-64J14.4, ZNF33A, PMS1, MEIS1, PDIK1L, SNAPC3, PIKFYVE,
CASD1, SLC36A4, ZNF654, ARID4B, ARMC8, KBTBD2, ZNF518A, NEK4, SAMTOR, PPM1L, GTF2I, SMARCAD1, ZKSCAN1, DACH1, PRKRA, SRSF12, MSL2, GPBP1, PURG, INO80D, XPA, EPB41, EMSY, N4BP2, TRIM24,
NR2C2, ARL5B, RP11-213G2.3, MON2, RBM33, ADGRB3, TNKS, MAGI3, ZBTB41, PGAP1, ADGRL2, LATS1, CNTRL, TSLIG2, ZNF10, NR2C1, SPAST, RBM12B, NRCAM, ZNF678, SENP7, GSK3B, DCAF17, EPM2AIP1, PPP6R3,
ID4, KAT6B, POU2F1, PHF3, KAT6A, UBA5, TMEM170B, CNOT7, TUT4, MTF2, AGO4, PHIP, GDAP1, MARK1, PHF10, AUH, SSBP2, RUFY3, CILK1, JAKMIP2, LRRTM3, ZNF484, CPSF6, ARHGEF26, DCLK1,
C9orf72, CDON, ZNF84, ZMYM2, RSF1, C1QTNF3-AMACR, CEP15, CEP290, ZFP62, NSD3, BHLHE22, ERCC6L2, SF3B1, PTBP2, RNF144A, NFXL1, UBXN7, HFM1, NIPBL, RCOR3, SETD2, ZNF879, KIF3A, DPY19L2, DCUN1D4,
CSRNP3, PCMTD1, CRB1, PLEKHG1, TBCCD1, ADAM22, MAP3K7, ZNF518B, CHD7, ZNF292, DHX36, UBN2, STXBP5L, ZNF322, PHYHIPL, DCP1A, ACVR2B, MED13L, ARID2, CDH12P2, LZTFL1, C14orf39, DDX20, ZNF638, MAP1B,
SP4, PCM1, ATM, CLASP2, NUDT3, ZKSCAN8, CAMK4, GPM6A, C2CD5, KANSL3, IQCB1, UBXN2B, TTLL7, CCDC191, ZNF502, SMARCA5, HERPUD2, ZNF250, TBL1XR1, UBR5, RNF146, RASA2, CD207, CENPC, ZMYM4,
PPIEL, NHLRC2, PDS5B, KLHL23, USPL1, LCOR, BDP1, BICD1, GLCCI1, THAP9, CRACD, CAMSAP2, ZNF214, TADA1, PTPRO, MARCHF6, YTHDC1, BTAF1, CEP85L, PBRM1, THSD7A, SIRT1, SCAF8, TRIM71, ZBTB18,
ZNF138, HEATR5B, HSF2, ZNF22, OSGEPL1, ZXDC, CEP295, KMT2C, NAA16, ZHX1, DOP1A, ZNF454, DCAF16, DNM1L, HMBOX1, PHF20L1, RC3H2, ZYG11B, ROBO2, OLFM3, DENND4C, USP47, NCOA2, CXXC4, ELF2,
TET1, STAG1, ZNF34, PTAR1, KIDINS220, ZIC5, KRIT1, MAGI1, KCNMB4, FBXO3, TXNDC16, KIF5C, CLVS2, NAA35, CCDC39, INPP5F, RNF175, TRDMT1, FOXI3, DISP3, FGF9, BCLAF1, BBIP1, ATF7IP, CNOT6,
DMTF1, MPDZ, MIER3, WDFY3, NAALAD2, GRIA2, ELAPOR2, ZNF398, NIN, TDRKH, CARF, RP4-777O23.3, ZNF141, SANBR, TRIM2, QSER1, VPS8, HMGN3, SP3, GIGYF2, CNOT4, DCUN1D2, GUCY1A2, ZC3H12C, FUBP1
